Disease: External Ophthalmoplegia
Species: Homo sapiens
Database: DisGeNET, all sources
UMLS: C0162292
Class: Disease or Syndrome

Score 0.3 or more (2):
MGME1, NPC1

Score 0.1 to 0.3 (34):
RYR1, MYF5, POLG, TWNK, BIN1, SLC25A4, CHAT, DNA2, DNM2, TYMP, FRG1, ATXN3, MTM1, MT-TE, MT-TK, MT-TL1, MT-TN, MYF6, SCN4A, SDHA, SDHB, SDHD, TK2, POLG2, LRP12,
RRM2B, MFF, SALL4, MTMR14, SLC19A3, LYRM7, SLC52A3, RNASEH1, SDHAF1

Score below 0.1, mostly text-mined (5):
MYH2, GH1, OPA1, TUBB3, SELENON
